Gene list: (1,2-bis(1,2-benzisoselenazolone-3(2H)-ketone))ethane
Species: Homo sapiens
Database: Harmonizome dataset CTD Gene-Chemical Interactions
Link: http://ctdbase.org/detail.go?type=chem&acc=C478160
Set type: chemical
Association: gene-chemical associations by manual literature curation
Measurement: association by literature curation

Genes (9):
CASP3, CDK4, CCND1, CDK1, CCNB1, CDKN1A, TXNRD1, BAX, BCL2
